# regulation of sebum secreting cell proliferation (GO:1904002)

Organism: Mus musculus
Source: miEAA, GO Annotations indirect mature

microRNAs (1):
mmu-miR-26a-5p
